Organism: Homo sapiens
Source: MSigDB 2026.2.Hs, GO biological process

Members (14):
SP1, DAPK1, RNF112, GPX3, PRKD1, CHUK, SIN3A, APOA4, CD38, MGST1, CD36, PRKCD, JAK2, XRCC1

Set: GOBP_RESPONSE_TO_HYDROPEROXIDE
response to hydroperoxide
Exact source: GO:0033194
